Therapeutic Target Database, literature-reported target

Drugs by highest clinical status
Investigative: ISA-2011B (inhibitor)

Function: Catalyzes the phosphorylation of phosphatidylinositol 4-phosphate (PtdIns4P) to form phosphatidylinositol 4,5-bisphosphate (PtdIns(4,5)P2). PtdIns(4,5)P2 is involved in a variety of cellular processes and is the substrate to form phosphatidylinositol 3,4,5-trisphosphate (PtdIns(3,4,5)P3), another second messenger. The majority of PtdIns(4,5)P2 is thought to occur via type I phosphatidylinositol 4-phosphate 5-kinases given the abundance of PtdIns4P. Participates in a variety of cellular processes such as actin cytoskeleton organization, cell adhesion, migration and phagocytosis. Required for membrane ruffling formation, actin organization and focal adhesion formation during directional cell migration by controlling integrin-induced translocation of RAC1 to the plasma membrane. Together with PIP5K1C is required for phagocytosis, but they regulate different types of actin remodeling at sequential steps. Promotes particle ingestion by activating WAS that induces Arp2/3 dependent actin polymerization at the nascent phagocytic cup. Together with PIP5K1B is required after stimulation of G-protein coupled receptors for stable platelet adhesion. Plays a role during calcium-induced keratinocyte differentiation. Recruited to the plasma membrane by the E-cadherin/beta-catenin complex where it provides the substrate PtdIns(4,5)P2 for the production of PtdIns(3,4,5)P3, diacylglycerol and inositol 1,4,5-trisphosphate that mobilize internal calcium and drive keratinocyte differentiation. Together with PIP5K1C have a role during embryogenesis. Functions also in the nucleus where acts as an activator of TUT1 adenylyltransferase activity in nuclear speckles, thereby regulating mRNA polyadenylation of a select set of mRNAs. Positively regulates insulin-induced translocation of SLC2A4 to the cell membrane in adipocytes (By similarity).
EC number: EC 2.7.1.68
Synonyms: Phosphatidylinositol 4-phosphate 5-kinase type-1 alpha; Phosphatidylinositol 4-phosphate 5-kinase type I alpha; PIP5KIalpha; PIP5K1-alpha; 68 kDa type I phosphatidylinositol 4-phosphate 5-kinase alpha
Gene: PIP5K1A
Target: PtdIns(4)P-5-kinase 1 alpha (PIP5K1A)
